# VCP-NSFL1C complex

Organism: Xenopus tropicalis
Source: Gene Ontology annotations
Aspect: cellular component
Evidence codes: IEA electronic annotation

A protein complex between the ATPase VCP (p97) and its cofactor p47 (NSFL1C). In human, the protein complex consists of one homotrimer of NSFL1C/p47 per homohexamer of VCP/p97.

Genes annotated directly (1):
- nsfl1c (NSFL1 (p97) cofactor (p47)): part of, IEA

Identifier: GO:1990730
Synonyms: p97-p47 complex
Parent terms: is a protein-containing complex; part of cytoplasm
